# Decreased light- and dark-adapted electroretinogram amplitude

Organism: Homo sapiens
Source: DisGeNET, all sources
Class: Finding

Score 0.1 to 0.3 (15):
ACOX1 GUCY2D IDH3B PPT1 RGR RHO RPE65 SAG BEST1 LARGE1 LRAT ALG3 POMGNT1 MCOLN1 USP45

UMLS: C1839025
